Organism: Mus musculus
Source: Gene Ontology annotations
Aspect: cellular component
Evidence codes: IEA electronic annotation; ISO sequence orthology

Genes annotated directly (3):
- Rpap1: part of, ISO
- Polr2d: part of, IEA
- Crcp (calcitonin gene-related peptide-receptor component protein): part of, IEA

Further genes annotated to more specific terms (95):
Polr2c, Tbp, Trrap, Pex2, Ccnh, Taf6, Polr2b, Gtf2h1, Atxn7, Polr2f, Cdk7, Paf1, Eny2, Gtf2b, Polr1b, Taf4b, Polr2i, Taf8, Taf5, Polr2e, Gtf2f1, Prim1, Usp22, Taf10, Gtf2a1l,
Polrmt, Leo1, Gtf2e2, Tuft1, Polr2g, Ctr9, Polr2h, Gtf2h5, Prim2, Polr3e, Tert, Znfx1, Polr1h, Mnat1, Taf3, Taf5l, Pola2, Polr3b, Gtf2h3, Polr2k, Ercc3, Polr3c, Supt3, Taf4, Gtf2f2,
Polr1d, Polr1a, Rtf1, Tbpl1, Taf7l, Polr3h, Taf12, Tada3, Gtf2h2, Gtf2e1, Skic8, Polr3gl, Polr3k, Cdc73, Psmc5, Myzap, Taf7l2, Polr1e, Polr3f, Polr2j, Taf2, Kat2a, Tcea1, Taf1, Gtf2a1,
Pola1, Taf11, Taf13, Polr1g, Ercc2, Polr2a, Polr2l, Taf7, Polr3g, Taf9b, Gtf2h4, Polr1c, Polr3a, Atxn7l3, Taf9, Gtf2a2, Polr3d, Taf6l, Polr1f, Polr2m

GO term: RNA polymerase complex
Any complex that possesses RNA polymerase activity; generally comprises a catalytic subunit and one or more additional subunits.
Identifier: GO:0030880
Synonyms: multisubunit RNA polymerase
Parent terms: is a transferase complex, transferring phosphorus-containing groups; is a intracellular protein-containing complex
Child terms with annotated genes: DNA-directed RNA polymerase complex (95); RNA-directed RNA polymerase complex (2)
